18497862-TableS4
Homo sapiens, Harmonizome dataset GeneSigDB Published Gene Signatures

Study: PMID:18497862
Link: http://genesigdb.org/genesigdb/signaturedetail.jsp?signatureId=18497862-TableS4
Set type: PubMedID
Association: gene-PubMedID associations by PubMedID of publication reporting gene signature
Measurement: association by data aggregation

Genes (149):
- PTPRC (protein tyrosine phosphatase receptor type C)
- RARA (retinoic acid receptor alpha)
- NAGLU (N-acetyl-alpha-glucosaminidase)
- QRICH2 (glutamine rich 2)
- ADGRE5 (adhesion G protein-coupled receptor E5)
- BLTP1 (bridge-like lipid transfer protein family member 1)
- TRAF5 (TNF receptor associated factor 5)
- SCAPER (S-phase cyclin A associated protein in the ER)
- SPAG9 (sperm associated antigen 9)
- PIP4P1 (phosphatidylinositol-4,5-bisphosphate 4-phosphatase 1)
- DGKH (diacylglycerol kinase eta)
- ZNF222 (zinc finger protein 222)
- SP1 (Sp1 transcription factor)
- LONP1 (lon peptidase 1, mitochondrial)
- ARAP1 (ArfGAP with RhoGAP domain, ankyrin repeat and PH domain 1)
- DDX17 (DEAD-box helicase 17)
- ZNF337 (zinc finger protein 337)
- PPP2R2A (protein phosphatase 2 regulatory subunit Balpha)
- DAZAP1 (DAZ associated protein 1)
- ZNF558 (zinc finger protein 558)
- CCNE1 (cyclin E1)
- ZCCHC14 (zinc finger CCHC-type containing 14)
- COQ10A (coenzyme Q10A)
- TNPO1 (transportin 1)
- STRN4 (striatin 4)
- MMRN2 (multimerin 2)
- CYP2D6 (cytochrome P450 family 2 subfamily D member 6 (gene/pseudogene))
- PRX (periaxin)
- HBS1L (HBS1 like translational GTPase)
- REPIN1 (replication initiator 1)
- ZNF607 (zinc finger protein 607)
- RAB5C (RAB5C, member RAS oncogene family)
- NDUFAF3 (NADH:ubiquinone oxidoreductase complex assembly factor 3)
- ZMYM2 (zinc finger MYM-type containing 2)
- COX16 (cytochrome c oxidase assembly factor COX16)
- PCBP4 (poly(rC) binding protein 4)
- YY1AP1 (YY1 associated protein 1)
- PDE7A (phosphodiesterase 7A)
- CYP2J2 (cytochrome P450 family 2 subfamily J member 2)
- SAMD4A (sterile alpha motif domain containing 4A)
- SNRNP48 (small nuclear ribonucleoprotein U11/U12 subunit 48)
- MSH5 (mutS homolog 5)
- BCL2 (BCL2 apoptosis regulator)
- NISCH (nischarin)
- DIDO1 (death inducer-obliterator 1)
- GAPDH (glyceraldehyde-3-phosphate dehydrogenase)
- BRAF (B-Raf proto-oncogene, serine/threonine kinase)
- HES6 (hes family bHLH transcription factor 6)
- LASP1 (LIM and SH3 protein 1)
- ZMYND8 (zinc finger MYND-type containing 8)
- TRAPPC2 (trafficking protein particle complex subunit 2)
- INPP5E (inositol polyphosphate-5-phosphatase E)
- PRRC2C (proline rich coiled-coil 2C)
- RAD18 (RAD18 E3 ubiquitin protein ligase)
- ADPGK (ADP dependent glucokinase)
- CSNK2A1 (casein kinase 2 alpha 1)
- PTPN23 (protein tyrosine phosphatase non-receptor type 23)
- OSBPL7 (oxysterol binding protein like 7)
- TMC6 (transmembrane channel like 6)
- TMEM129 (transmembrane protein 129, E3 ubiquitin ligase)
- IFIT3 (interferon induced protein with tetratricopeptide repeats 3)
- VAT1 (vesicle amine transport 1)
- RHBDF2 (rhomboid 5 homolog 2)
- MADD (MAP kinase activating death domain)
- SERTAD2 (SERTA domain containing 2)
- STK3 (serine/threonine kinase 3)
- IPCEF1 (interaction protein for cytohesin exchange factors 1)
- GALNT12 (polypeptide N-acetylgalactosaminyltransferase 12)
- SLC25A37 (solute carrier family 25 member 37)
- POLR1D (RNA polymerase I and III subunit D)
- YEATS2 (YEATS domain containing 2)
- ZNF343 (zinc finger protein 343)
- AHSA2P (activator of HSP90 ATPase homolog 2, pseudogene)
- SLC26A6 (solute carrier family 26 member 6)
- PRKY (protein kinase Y-linked (pseudogene))
- ZNF226 (zinc finger protein 226)
- C11orf42 (chromosome 11 open reading frame 42)
- UCN (urocortin)
- TPSD1 (tryptase delta 1)
- NLGN4Y (neuroligin 4 Y-linked)
- OGT (O-linked N-acetylglucosamine (GlcNAc) transferase)
- NOD1 (nucleotide binding oligomerization domain containing 1)
- KAT6A (lysine acetyltransferase 6A)
- ZNF526 (zinc finger protein 526)
- TMEM116 (transmembrane protein 116)
- SSH2 (slingshot protein phosphatase 2)
- PCBD2 (pterin-4 alpha-carbinolamine dehydratase 2)
- IQGAP3 (IQ motif containing GTPase activating protein 3)
- TCIRG1 (T cell immune regulator 1, ATPase H+ transporting V0 subunit a3)
- TAF1D (TATA-box binding protein associated factor, RNA polymerase I subunit D)
- ZNF785 (zinc finger protein 785)
- ENO2 (enolase 2)
- ZBTB4 (zinc finger and BTB domain containing 4)
- MME (membrane metalloendopeptidase)
- INHBA (inhibin subunit beta A)
- RAC2 (Rac family small GTPase 2)
- VPS26B (VPS26 retromer complex component B)
- SPINT1 (serine peptidase inhibitor, Kunitz type 1)
- UIMC1 (ubiquitin interaction motif containing 1)
- ARRDC1 (arrestin domain containing 1)
- EPHA6 (EPH receptor A6)
- SRRM2 (serine/arginine repetitive matrix 2)
- POU2AF1 (POU class 2 homeobox associating factor 1)
- RFX1 (regulatory factor X1)
- RNF24 (ring finger protein 24)
- GAS7 (growth arrest specific 7)
- SYTL1 (synaptotagmin like 1)
- THOC2 (THO complex subunit 2)
- SLC25A23 (solute carrier family 25 member 23)
- DDB2 (damage specific DNA binding protein 2)
- HLTF (helicase like transcription factor)
- SEC31B (SEC31 homolog B, COPII component)
- POFUT2 (protein O-fucosyltransferase 2)
- KIAA2013 (KIAA2013)
- SLC4A2 (solute carrier family 4 member 2)
- SMARCC2 (SWI/SNF related BAF chromatin remodeling complex subunit C2)
- TXNIP (thioredoxin interacting protein)
- DENND4C (DENN domain containing 4C)
- FAAH2 (fatty acid amide hydrolase 2)
- ZNF318 (zinc finger protein 318)
- LIPE (lipase E, hormone sensitive type)
- EEF2 (eukaryotic translation elongation factor 2)
- LTBP4 (latent transforming growth factor beta binding protein 4)
- DNASE1L3 (deoxyribonuclease 1L3)
- NREP (neuronal regeneration related protein)
- CDK5RAP2 (CDK5 regulatory subunit associated protein 2)
- PFKP (phosphofructokinase, platelet)
- HLA-DQA1 (major histocompatibility complex, class II, DQ alpha 1)
- HCFC1R1 (host cell factor C1 regulator 1)
- MOB1A (MOB kinase activator 1A)
- FAM156A (family with sequence similarity 156 member A)
- SSUH2 (ssu-2 homolog)
- EPS15L1 (epidermal growth factor receptor pathway substrate 15 like 1)
- ST3GAL4 (ST3 beta-galactoside alpha-2,3-sialyltransferase 4)
- PLAAT2 (phospholipase A and acyltransferase 2)
- TXNDC15 (thioredoxin domain containing 15)
- RAB11FIP2 (RAB11 family interacting protein 2)
- CCR10 (C-C motif chemokine receptor 10)
- MAN2C1 (mannosidase alpha class 2C member 1)
- CCNB1IP1 (cyclin B1 interacting protein 1)
- SON (SON DNA and RNA binding protein)
- ERCC5 (ERCC excision repair 5, endonuclease)
- RNPEPL1 (arginyl aminopeptidase like 1)
- FBXW7 (F-box and WD repeat domain containing 7)
- IRF2BP2 (interferon regulatory factor 2 binding protein 2)
- GPCPD1 (glycerophosphocholine phosphodiesterase 1)
- SSX3 (SSX family member 3)
- CNTROB (centrobin, centriole duplication and spindle assembly protein)
- LMAN1L (lectin, mannose binding 1 like)
